GO term: protein histidyl modification to diphthamide
Species: Xenopus tropicalis
Database: Gene Ontology annotations
Description: The modification of peptidyl-histidine to 2'-(3-carboxamido-3-(trimethylammonio)propyl)-L-histidine, known as diphthamide, found in translation elongation factor EF-2. The process occurs in eukaryotes and archaea but not eubacteria.
Identifier: GO:0017183
Synonyms: peptidyl-diphthamide anabolism from peptidyl-histidine; peptidyl-diphthamide biosynthetic process from peptidyl-histidine; peptidyl-diphthamide formation from peptidyl-histidine; peptidyl-diphthamide synthesis from peptidyl-histidine
Parent terms: is a protein modification process
Aspect: biological process
Evidence codes: IBA biological aspect of ancestor; IEA electronic annotation

Genes annotated directly (6):
- dph5 (diphthamide biosynthesis 5): acts upstream of or within, IEA
- dph2 (diphthamide biosynthesis 2): acts upstream of or within, IEA
- dph7 (diphthamide biosynthesis 7): involved in, IBA
- dph3 (diphthamide biosynthesis 3): acts upstream of or within, IEA | involved in, IBA
- dph6 (diphthamine biosynthesis 6): acts upstream of or within, IEA | involved in, IBA
- dph1 (diphthamide biosynthesis 1): acts upstream of or within, IEA | involved in, IBA
